# SUMO transferase activity

Organism: Xenopus tropicalis
Source: Gene Ontology annotations
Aspect: molecular function
Evidence codes: IBA biological aspect of ancestor; IEA electronic annotation

Catalysis of the transfer of SUMO from one protein to another via the reaction X-SUMO + Y = Y-SUMO + X, where both X-SUMO and Y-SUMO are covalent linkages.

Genes annotated directly (4):
- ranbp2 (RAN binding protein 2): enables, IBA
- nsmce2 (NSE2 (MMS21) homolog, SMC5-SMC6 complex SUMO ligase): enables, IEA
- rnf212 (ring finger protein 212): enables, IEA; IBA
- rnf212b (ring finger protein 212B): enables, IEA; IBA

Further genes annotated to more specific terms (8):
cbx4, pias1, pias2, pias3, pias4, ube2i, zmiz1, zmiz2

Identifier: GO:0019789
Parent terms: is a ubiquitin-like protein transferase activity
Child terms with annotated genes: SUMO conjugating enzyme activity (1); SUMO ligase activity (8)
